Set: daphnid
Species: Homo sapiens
Database: Harmonizome dataset TISSUES Text-mining Tissue Protein Expression Evidence Scores
Description: Any water flea, especially those in the genus Daphnia. (BRENDA Tissue and Enzyme Source Ontology, BTO_0003367)
Set type: tissue
Association: protein-tissue associations from automated text-mining of biomedical literature
Measurement: association by text-mining

Genes (44):
- PSMB1 (proteasome 20S subunit beta 1)
- JPH4 (junctophilin 4)
- PTGR1 (prostaglandin reductase 1)
- TMEM132D (transmembrane protein 132D)
- CAT (catalase)
- UBE2H (ubiquitin conjugating enzyme E2 H)
- SARS1 (seryl-tRNA synthetase 1)
- FBXO17 (F-box protein 17)
- BCHE (butyrylcholinesterase)
- KRT83 (keratin 83)
- CASD1 (CAS1 domain sialic acid O acetyltransferase 1)
- RGMB (repulsive guidance molecule BMP co-receptor b)
- REV3L (REV3 like, DNA directed polymerase zeta catalytic subunit)
- GSTA3 (glutathione S-transferase alpha 3)
- GSTA4 (glutathione S-transferase alpha 4)
- GSTA2 (glutathione S-transferase alpha 2)
- GSTA1 (glutathione S-transferase alpha 1)
- HAT1 (histone acetyltransferase 1)
- ACHE (acetylcholinesterase (Yt blood group))
- GADD45G (growth arrest and DNA damage inducible gamma)
- HPGDS (hematopoietic prostaglandin D synthase)
- AGL (amylo-alpha-1,6-glucosidase and 4-alpha-glucanotransferase)
- ERBB2 (erb-b2 receptor tyrosine kinase 2)
- NMS (neuromedin S)
- GPX5 (glutathione peroxidase 5)
- GPX4 (glutathione peroxidase 4)
- GPX1 (glutathione peroxidase 1)
- SOD2 (superoxide dismutase 2)
- CYP2J2 (cytochrome P450 family 2 subfamily J member 2)
- BCKDHA (branched chain keto acid dehydrogenase E1 subunit alpha)
- XPA (XPA, DNA damage recognition and repair factor)
- HLA-DMA (major histocompatibility complex, class II, DM alpha)
- SIRPA (signal regulatory protein alpha)
- DNMT3A (DNA methyltransferase 3 alpha)
- LHCGR (luteinizing hormone/choriogonadotropin receptor)
- PAH (phenylalanine hydroxylase)
- GAPDH (glyceraldehyde-3-phosphate dehydrogenase)
- GSR (glutathione-disulfide reductase)
- CYP11B2 (cytochrome P450 family 11 subfamily B member 2)
- SERPINA4 (serpin family A member 4)
- HDC (histidine decarboxylase)
- TUBA1A (tubulin alpha 1a)
- DNMT1 (DNA methyltransferase 1)
- LCN2 (lipocalin 2)
